Set: MP:0008898 abnormal acrosome morphology
Species: Mus musculus
Database: Enrichr library MGI Mammalian Phenotype 2017
Set type: genes associated with a phenotype

Genes (21):
Pick1, Fhl5, Aurkc, Tnp2, Rxrb, Ehd1, Taf4b, Pafah1b1, Nectin2, Gopc, Tdrd5, Osbp2, Best1, Prnd, Ube2j1, Tbpl1, Oca2, Ccdc42, Smap2, Gmcl1, Pla2g3
